GO term: photosynthetic acclimation
Species: Arabidopsis thaliana
Database: Gene Ontology annotations
Description: A response to light intensity in which exposure to medium-intensity light results in increased tolerance to high-intensity light.
Identifier: GO:0009643
Synonyms: light acclimatization; photoacclimation
Parent terms: is a response to light intensity
Aspect: biological process
Evidence codes: IBA biological aspect of ancestor; IDA direct assay; IMP mutant phenotype

Genes annotated directly (11):
- APE2 (Glucose-6-phosphate/phosphate translocator-like protein): involved in, IMP PMID:12586872
- AT3G19480 (D-3-phosphoglycerate dehydrogenase): acts upstream of or within, IMP PMID:33779763
- GPT2 (glucose-6-phosphate/phosphate translocator 2): involved in, IMP PMID:19939944
- STN7 (Serine/Threonine kinase domain protein): acts upstream of or within, IDA PMID:26941194 | involved in, IBA
- CS26 (cysteine synthase 26): acts upstream of or within, IMP PMID:22829322
- RHL41 (C2H2-type zinc finger family protein): acts upstream of or within, IMP PMID:11069694
- FED A (2Fe-2S ferredoxin-like superfamily protein): acts upstream of or within, IMP PMID:24118453
- PHYB (phytochrome B): involved in, IMP PMID:36401805
- AT5G60750 (CAAX amino terminal protease family protein): acts upstream of or within, IMP PMID:23940253
- AT1G54520 (myelin-associated oligodendrocyte basic protein): acts upstream of or within, IMP PMID:29016945
- KEA3 (K+ efflux antiporter 3): acts upstream of or within, IMP PMID:25451040
